# PMC10156167-elife-86206-supp4.xlsx-KO CM ENH5KO-Down-Regulated Genes

Organism: Homo sapiens
Source: Enrichr library Rummagene signatures
Set type: gene sets mined from supplementary tables of open-access papers
Resource: https://rummagene.com/

Labelled down (48):
- ARMCX1 (armadillo repeat containing X-linked 1)
- CACHD1 (cache domain containing 1)
- CFLAR (CASP8 and FADD like apoptosis regulator)
- CTSC (cathepsin C)
- DACT1 (dishevelled binding antagonist of beta catenin 1)
- DCX (doublecortin)
- EBF2 (EBF transcription factor 2)
- EEF1A2 (eukaryotic translation elongation factor 1 alpha 2)
- FGF18 (fibroblast growth factor 18)
- FOXC1 (forkhead box C1)
- FTH1 (ferritin heavy chain 1)
- GNG11 (G protein subunit gamma 11)
- GSTM3 (glutathione S-transferase mu 3)
- HOXB2 (homeobox B2)
- HSP90AB1 (heat shock protein 90 alpha family class B member 1)
- HSP90AB3P (heat shock protein 90 alpha family class B member 3, pseudogene)
- IL17RD (interleukin 17 receptor D)
- IRX2 (iroquois homeobox 2)
- IRX5 (iroquois homeobox 5)
- MAGEH1 (MAGE family member H1)
- MTLN (mitoregulin)
- NRXN3 (neurexin 3)
- PCDHA10 (protocadherin alpha 10)
- PDPN (podoplanin)
- PTMA (prothymosin alpha)
- PTPN11 (protein tyrosine phosphatase non-receptor type 11)
- RPL11 (ribosomal protein L11)
- RPL18A (ribosomal protein L18a)
- RPL19 (ribosomal protein L19)
- RPL23 (ribosomal protein L23)
- RPL34 (ribosomal protein L34)
- RPL37A (ribosomal protein L37a)
- RPL37AP8 (ribosomal protein L37a pseudogene 8)
- RPL5 (ribosomal protein L5)
- RPS23 (ribosomal protein S23)
- S100A6 (S100 calcium binding protein A6)
- SCT (secretin)
- SEMA3A (semaphorin 3A)
- SLC27A6 (solute carrier family 27 member 6)
- SMS (spermine synthase)
- SPOCK3 (SPARC (osteonectin), cwcv and kazal like domains proteoglycan 3)
- SULT6B1 (sulfotransferase family 6B member 1)
- SYNE2 (spectrin repeat containing nuclear envelope protein 2)
- TESC (tescalcin)
- TIMM17B (translocase of inner mitochondrial membrane 17B)
- TKT (transketolase)
- WDR20 (WD repeat domain 20)
- YBX1 (Y-box binding protein 1)

Study: PMC10156167
